GO term: regulation of meiosis I
Species: Xenopus tropicalis
Database: Gene Ontology annotations
Description: Any process that modulates the rate, frequency, or extent of meiosis I, a cell cycle process comprising the steps by which a cell progresses through the first phase of meiosis, in which cells divide and homologous chromosomes are paired and segregated from each other, producing two daughter cells.
Identifier: GO:0060631
Parent terms: is a regulation of meiotic nuclear division
Regulates: regulates meiosis I
Aspect: biological process
Evidence codes: IBA biological aspect of ancestor

Genes annotated directly (1):
- wee2 (WEE2 oocyte meiosis inhibiting kinase): involved in, IBA
